Organism: Mus musculus
Source: Gene Ontology annotations
Aspect: biological process
Evidence codes: IBA biological aspect of ancestor; IC inferred by curator; IDA direct assay; IEA electronic annotation; IGI genetic interaction; IMP mutant phenotype; ISO sequence orthology; ISS sequence or structural similarity; TAS traceable author statement

Genes annotated directly (42):
- Aqp1 (aquaporin 1): involved in, IDA PMID:18665841
- Cdk2 (cyclin dependent kinase 2): acts upstream of or within, IGI with Tsc1 PMID:16393152
- Cdkn1b (cyclin dependent kinase inhibitor 1B): acts upstream of or within, IGI with Tsc1 PMID:16393152
- Cnga4 (cyclic nucleotide gated channel alpha 4): involved in, ISS; ISO
- Cngb1 (cyclic nucleotide gated channel beta 1): involved in, ISS; ISO
- Cpox (coproporphyrinogen oxidase): acts upstream of or within, TAS PMID:12470976
- Kcna10: acts upstream of or within, ISO | involved in, IEA
- Kcna5: acts upstream of or within, IDA PMID:8226976; ISO PMID:8576199 | involved in, IEA
- Kcnb1: acts upstream of or within, ISO PMID:15046870 | involved in, IEA; ISO
- Kcnc2: involved in, IDA PMID:10561420; IMP PMID:11124984; IMP PMID:15317859; IEA; 2 more
- Kcnh3: involved in, IDA PMID:10191308; IDA PMID:19623261; IDA PMID:19808681; IEA; 1 more
- Kcnip3 (Kv channel interacting protein 3, calsenilin): acts upstream of or within, TAS PMID:11161465
- Kcnj10: acts upstream of or within, IDA PMID:9647694 | involved in, IEA
- Kcnj12: involved in, IEA; ISS
- Kcnj15: acts upstream of or within, IDA PMID:9882736 | involved in, IEA
- Kcnk1: acts upstream of or within, IC PMID:15540117
- Kcnk16: acts upstream of or within, ISO
- Kcnk18: acts upstream of or within, IDA PMID:14981085 | involved in, IDA PMID:20006580; IEA; ISO
- Kcnk2: acts upstream of or within, IDA PMID:11560940
- Kcnma1: acts upstream of or within, IDA PMID:10517674; IDA PMID:7687074 | involved in, IEA; ISO
- Kcnmb1: involved in, IEA; IBA
- Kcnmb2: involved in, IEA; IBA; ISO
- Kcnmb3: involved in, IEA; IBA; ISO
- Kcnmb4: involved in, IEA; ISS; IBA; ISO
- Kcnn2: involved in, TAS PMID:11557517; TAS PMID:13679367; TAS PMID:14657188; IEA; 1 more
- Kcnq4: acts upstream of or within, IMP PMID:16437162 | involved in, IEA
- Kcnq5: acts upstream of or within, IDA PMID:15963599 | involved in, IEA; ISO
- Kcns1 (K+ voltage-gated channel, subfamily S, 1): involved in, IDA PMID:9305895; IEA
- Kcns2 (K+ voltage-gated channel, subfamily S, 2): involved in, IDA PMID:9305895; IEA
- Kcnt2: acts upstream of or within, ISO | involved in, IEA
- Kcnu1: acts upstream of or within, IMP (occurs in sperm) PMID:25675513 | involved in, IDA PMID:9452476; IEA
- Lrrc52 (leucine rich repeat containing 52): acts upstream of or within, IMP (occurs in sperm) PMID:25675513
- Nsf (N-ethylmaleimide sensitive fusion protein): acts upstream of or within, IDA PMID:8082782
- Pkd2 (polycystin 2, transient receptor potential cation channel): involved in, IDA PMID:29443690
- Scn4a (sodium channel, voltage-gated, type IV, alpha): involved in, ISO
- Slc12a1 (solute carrier family 12, member 1): involved in, ISO
- Slc12a2 (solute carrier family 12, member 2): involved in, ISO
- Slc17a7 (solute carrier family 17 (sodium-dependent inorganic phosphate cotransporter), member 7): involved in, ISS; ISO
- Slc9a8 (solute carrier family 9 (sodium/hydrogen exchanger), member 8): acts upstream of or within, IDA PMID:15522866
- Tmem43 (transmembrane protein 43): acts upstream of or within, IMP | involved in, ISO; IEA
- Tsc1 (TSC complex subunit 1): acts upstream of or within, IGI with Cdkn1b PMID:16393152; IGI with Cdk2 PMID:16393152; IMP PMID:16393152
- Vps4b (vacuolar protein sorting 4B): acts upstream of or within, IDA PMID:8082782

Genes annotated directly: involved in, IEA (45):
- Abcc8 (ATP-binding cassette, sub-family C member 8)
- Atp12a (ATPase, H+/K+ transporting, nongastric, alpha polypeptide)
- Atp1a4 (ATPase, Na+/K+ transporting, alpha 4 polypeptide)
- Atp1b2 (ATPase, Na+/K+ transporting, beta 2 polypeptide)
- Atp1b4 (ATPase Na+/K+ transporting, beta 4 polypeptide)
- Atp4a (ATPase, H+/K+ exchanging, gastric, alpha polypeptide)
- Atp4b (ATPase, H+/K+ exchanging, beta polypeptide)
- Hcn1
- Hcn2 (hyperpolarization-activated, cyclic nucleotide-gated K+ 2)
- Hcn3 (hyperpolarization-activated, cyclic nucleotide-gated K+ 3)
- Hcn4 (hyperpolarization-activated, cyclic nucleotide-gated K+ 4)
- Kcna1
- Kcna2
- Kcna3
- Kcna4
- Kcna6
- Kcna7
- Kcnab1
- Kcnab2
- Kcnab3
- Kcnc1
- Kcnc4
- Kcnd1
- Kcnd2
- Kcne1
- Kcne2
- Kcne3
- Kcng2
- Kcng3
- Kcng4
- Kcnh4
- Kcnj13
- Kcnj14
- Kcnj3
- Kcnj4
- Kcnj5
- Kcnj6
- Kcnj9
- Kcnk6
- Kcnn1
- Kcnq2
- Kcnq3
- Kcns3
- Kcnv1
- Kcnv2

Genes annotated directly: involved in, IEA; ISS; ISO (8):
Cnga2 Kcnb2 Kcnc3 Kcnf1 Kcng1 Kcnh5 Kcnh8 Kcnj2

Genes annotated directly: involved in, IEA; ISO (19):
Abcc9, Atp1a1, Atp1a2, Atp1a3, Atp1b1, Atp1b3, Kcnd3, Kcnh1, Kcnh2, Kcnh6, Kcnh7, Kcnj1, Kcnj11, Kcnj16, Kcnj8, Kcnn3, Kcnn4, Kcnq1, Kcnt1

Genes annotated directly: involved in, ISO; IEA (4):
Slc12a5, Gja5, Kcnk3, Kcnk9

Further genes annotated to more specific terms (60):
Abcb8 Alg10 Ccdc51 Fxyd4 Ghitm Hpn Kcne4 Kcne5 Kcnip1 Kcnip2 Kcnk10 Kcnk12 Kcnk13 Kcnk15 Kcnk4 Kcnk5 Kcnk7 Large1 Letm1 Lrrc26 Lrrc38 Lrrc55 Mcoln1 Mcoln3 Nalcn
Oxsr1 P2rx7 P2ry12 Pkd2l1 Slc12a3 Slc12a4 Slc12a6 Slc12a7 Slc12a8 Slc12a9 Slc17a6 Slc1a3 Slc24a1 Slc24a2 Slc24a3 Slc24a4 Slc24a5 Slc9a1 Slc9a2 Slc9a3 Slc9a4 Slc9a5 Slc9a6 Slc9a7 Slc9a9
Slc9c1 Slc9d1 Snap25 Stk39 Tmem175 Tmem38a Tmem38b Trpm5 Wnk1 Wnk4

GO term: potassium ion transport
The directed movement of potassium ions (K+) into, out of or within a cell, or between cells, by means of some agent such as a transporter or pore.
Identifier: GO:0006813
Synonyms: cellular potassium ion transport
Parent terms: is a metal ion transport
Child terms with annotated genes: potassium ion transmembrane transport (166)
